Organism: Mus musculus
Source: TFLink, small- and large-scale evidence

Targets (2):
- Hes1 (hes family bHLH transcription factor 1)
- Htr1a (5-hydroxytryptamine (serotonin) receptor 1A)

Transcription factor: Hes6 (hairy and enhancer of split 6)
